# methionine degradation

Organism: Homo sapiens
Source: HumanCyc, ConsensusPathDB

Genes (6):
- AHCY (adenosylhomocysteinase)
- AHCYL1 (adenosylhomocysteinase like 1)
- AHCYL2 (adenosylhomocysteinase like 2)
- MAT1A (methionine adenosyltransferase 1A)
- MAT2A (methionine adenosyltransferase 2A)
- MAT2B (methionine adenosyltransferase 2 non-catalytic beta subunit)
